Organism: Saccharomyces cerevisiae S288C
Source: Alliance of Genome Resources disease annotations
Evidence codes: IMP mutant phenotype; ISS sequence or structural similarity

Associated genes (1):
- GPA1 (guanine nucleotide-binding protein subunit alpha): implicated, IMP PMID:24850831; IMP PMID:17132542; ISS based on GNAS (Hsa) PMID:24850831; 1 more

Disease: McCune Albright syndrome
A syndrome that is characterized by polyostotic fibrous dysplasia, precocious puberty, and café-au-lait spots and has material basis in spontaneous post zygotic missense mutation at ARG201 or Gln227 of the GNAS gene during embryogenesis.
Identifier: DOID:1858
Synonyms: Albright's disease; Albright's disease of bone; Albright's syndrome; Albright's syndrome with precocious puberty; Albright-Mccune-Sternberg syndrome; Albright-Sternberg syndrome
Parent terms: is a autosomal genetic disease; is a syndrome; is a Fibrous Dysplasia of Bone
